Pathway: Diphenhydramine H1-Antihistamine Action
Species: Homo sapiens
Database: SMPDB, Enrichment Map gene sets
Identifier: SMP0058785

Genes (8):
- GNAQ (G protein subunit alpha q)
- PRKCB (protein kinase C beta)
- PLCB1 (phospholipase C beta 1)
- GNB1 (G protein subunit beta 1)
- ITPR1 (inositol 1,4,5-trisphosphate receptor type 1)
- GNG2 (G protein subunit gamma 2)
- HRH1 (histamine receptor H1)
- NFKB1 (nuclear factor kappa B subunit 1)
